# origin recognition complex

Organism: Nakaseomyces glabratus CBS 138
Source: Gene Ontology annotations
Aspect: cellular component
Evidence codes: IEA electronic annotation

A multisubunit complex that is located at the replication origins of a chromosome.

Genes annotated directly (3):
- CAGL0H10230g: part of, IEA
- CAGL0I08371g: part of, IEA
- CAGL0J08008g: part of, IEA

Further genes annotated to more specific terms (1):
- CAGL0D03080g

Identifier: GO:0000808
Synonyms: ORC; origin of replication recognition complex
Parent terms: is a protein-containing complex; part of chromosome
Child terms with annotated genes: nuclear origin of replication recognition complex (1)
